# NONHSAG008351

Organism: Homo sapiens
Source: miEAA, NPInter mature

microRNAs (6):
- hsa-miR-199b-5p
- hsa-miR-199a-5p
- hsa-miR-3129-5p
- hsa-miR-369-3p
- hsa-miR-29a-5p
- hsa-miR-142-3p
